# CTCF MEL cell line mm9 (part 1 of 2)

Organism: Mus musculus
Source: Enrichr library ENCODE TF ChIP-seq 2015
Set type: target genes near binding peaks of a transcription factor in ChIP experiments
Resource: http://genome.ucsc.edu/ENCODE/downloads.html

Genes (4882):
Cdkn2b, Ptges3l, Pradc1, Zc2hc1a, Efcab6, Ybx3, Hnrnpl, Tbrg4, Ncdn, Rps3a1, Aars2, Serp2, Kcnrg, Prph, Depdc5, Vgll4, Alms1, Stra8, Psmg4, Stag2, Mir3103, Miso1, Dock4, Ankhd1, Aipl1,
Nt5dc3, Mrm2, Dnajc7, Ppp2r5b, Mtmr4, Tmem167b, Krit1, Rftn1, Pibf1, Ribc1, Tor1a, Ltbp2, Zfp746, Tial1, Ccdc38, Ep400, 4930473A02Rik, Mir124a-3, Eea1, Gm16973, Mir5107, Tk1, Zfp54, Trpm4, Gm10789,
Mrpl58, Prmt9, Ppie, Rps5, Rnps1, Myc, Cpsf1, Dbil5, Mitd1, Rbm15b, Wwox, Prpf6, Tk2, Rhbdf2, Gstm1, Prkd3, BC030336, Cln5, Sfr1, Pcdhb2, Naaa, Ccdc137, Hyi, Bak1, Or2z2,
Nol11, H2ac11, Ndufb5, Pip5k1b, Dhx37, Tbc1d7, Lrrc42, Jmjd7, Cdc123, Clhc1, Atp11b, Bvht, Ppp1r37, Lrrc3c, Npr1, Cyth1, Iqub, Ptgdr2, Ddx41, Sh3glb1, Asb6, Tmod4, Snx29, Plekha4, Cfap100,
Chd2, Arl14ep, Rpl18, Mir5132, Fam204a, Cdk17, Slc4a8, Rplp0, Mpc2, Anapc7, Rsrc2, Crls1, Alkbh4, Trim65, Atg16l1, Nsun2, Cep162, Nxn, Grk2, Kat2b, LOC100503496, Rad51ap1, Tor1b, Mapkbp1, Sfxn2,
Rnf169, Sesn3, Mir92b, Fbxl22, Cep63, Ndufs2, Ttc14, Gpha2, Poc1a, Vat1, Nsun6, Rgs9, Sbk2, Hcrtr1, Mkrn2, Tle1, Lrp2bp, Chmp7, Mir129-1, Slc50a1, Arpc5l, Zfp607b, Eif4b, Apmap, Ypel5,
1700020M21Rik, C1rl, Dexi, Aanat, Hectd1, Kdm3b, Ndufs3, Atg4d, Gramd1a, Mrpl53, Smarcc1, Spata13, Cst6, Plekhg2, Pcdha9, Gm16897, Erbb3, Zmiz1, Slfn10, Rnaseh1, Atp1a1, Spryd3, Ankrd68, Nfe2, Mir3071,
Cab39l, Pacsin2, Sybu, Zfp345, Wdr18, Oaz1, Cdk6, Slc27a4, Rps6ka3, Rufy2, Psmd5, Carnmt1, Mettl26, B230217C12Rik, Hmgcs2, Atxn7l1, Rnf135, Arl8b, 4833418N02Rik, Usp36, Stx6, Srsf2, Ercc6l, Cenatac, Tbc1d10c,
Tgm2, Selenon, Pigh, Liat1, Hagh, Kif20b, Snrnp25, C230035I16Rik, Zkscan8, Slc7a5, Wars1, Snord33, Nemp1, Ankrd17, Cnppd1, Slc44a2, Rassf5, Tmed9, Bcap31, Ccdc191, Stxbp4, Kazald1, Armc12, Tmem198, Tmem94,
Suco, Tmem126a, Shoc2, Acbd4, Mir3086, Brd1, Rwdd2a, Mylk4, Nrf1, Tex56, S100a6, Ddx18, Tomm5, Fam98a, Rbl1, Elp6, Actr8, Scp2, Tyro3, Plaur, Inhbe, Slc16a11, Atpaf2, Ggt7, Upf3a,
Pacrg, Thumpd2, Timm9, Syce2, Gm19897, Prxl2a, Nelfe, Gm10825, Ano8, Mrpl45, Myo9a, 1110065P20Rik, Zc3h11a, Tbc1d10a, Nhlrc1, Zfp367, Nf2, Pdxdc1, Mki67, Ikbke, Rufy1, Zc3h7a, Nr2c1, Kif26a, Scn3a,
Mus81, Tbx6, Hmx2, Zfp326, Pelp1, Vezt, Zfp566, Atp9a, Gm13277, H2bc18, Dctn6, Msh5, Tbc1d21, Pdf, Ttll6, Snx15, Yipf1, Usp50, Cars2, Recql4, Alg2, Pou2f3, Slc12a9, Zfp628, Timeless,
Siral2, Rpl18a, Ltb4r2, Chmp6, Ankrd2, Klhdc9, Pgghg, Ncbp3, Cfap276, Chct1, Osgepl1, Ube2j2, Depdc7, Bdh2, Ccne1, Dctn1, Spmip4, Eml3, Syt12, Plk4, Ypel1, Ctps2, Tpd52l2, Pcdhga6, Imp3,
Nme6, Hnrnpk, Dnajc14, Rac3, Tmem123, Sdhaf3, 4933433G15Rik, Gclm, Snora24, 6820431F20Rik, Tmem203, Zmynd10, Pdia6, Lrch1, Mir187, Spc24, Nus1, Cox19, Kif18b, Alyref2, Drc4, Cabin1, Plagl2, Ccdc121, Apba1,
Plekha2, Faap20, Gm12070, Ntpcr, Ruvbl2, A430005L14Rik, Rtn2, Fxn, Gabbr1, Dhx16, 1700063D05Rik, Mad2l1, Opa1, Tmem158, Ep300, Peg12, Usf2, Rnf6, MIR1965, Scand1, Wdr4, Tctn1, Ly6k, Ebf4, Faap100,
Slc30a1, Gvin1, Tns1, Snx27, Tekt5, Mtnap1, Pip5kl1, Ndor1, Dennd1a, Zbtb34, Drc12, Rgl2, Rad54l2, 1700030A11Rik, Ifrd2, Socs2, Rabif, Lrrk1, Ccser2, Or55b3, Dlg3, Ocm, 4930453N24Rik, Pex39, Rpia,
Ift122, Mlst8, Dpp8, Dop1b, Msantd1, Sh3rf1, Ing5, Dph3, Smim12, Cxcr4, Abhd14a, Exoc8, Mvk, Ppox, Aurkaip1, Tirap, Rmc1, Polrmt, Gm11627, Psma5, Ppp1r7, Prkag3, Stam, Git2, Trim34a,
Pcdhga11, H2-T24, Ptgr3, Rac1, Pgam5, Zbtb2, Nek7, Ehhadh, Psip1, Glt6d2, Spty2d1, Vmn1r20, 1700017G19Rik, Glipr1l1, Dock7, Trappc6b, Cask, Thra, Uqcrh, Dido1, Usp9x, Plcl1, Fnta, Anapc16, Fpgs,
Aamp, Abcd3, 9530068E07Rik, Wdhd1, Ube2q2, Mtfp1, Exosc6, Zfp763, Uqcc5, Zfp786, Laptm5, Nt5m, R3hcc1, Rundc1, Galnt10, Slc35b2, Myof, Eif3a, Zfc3h1, Sema4c, Gipr, Rwdd2b, Slc60a2-ps2, Zbtb12, Trappc5,
Marcksl1, Osm, Edrf1, Rhd, Btrc, Prelid1, Cdkl4, AI506816, Slc61a1, Rsf1, Ube2o, Grina, Ccdc83, Hgh1, 0610040F04Rik, Abhd8, Txndc9, Mir484, Vamp4, Ap4e1, Zfp457, Ptpn1, Plxna3, Atg101, Dcaf17,
Traf3, S1pr2, Fbxo46, Mrpl11, Eif4g2, Cenpb, Slc12a2, Sell, Taf15, Agfg2, Wnk3, Nagpa, Cnih4, Mapkapk3, Oxct1, Rab10os, H2-L, Zbtb22, Gatad2b, Chst11, Rab15, Rin1, Mir150, Rnf7, Pak2,
Flnb, Plcb3, Fam222a, Asap2, Thtpa, Ess2, Mir499, Dlx2, Slc2a4, 6530402F18Rik, Gm4532, Cldn20, Utp25, 1700113A16Rik, Prag1, Swsap1, St3gal6, Tdrd3, Kpna6, BC037032, B230208H11Rik, Hey2, Synj2, Zbtb8a, Msl3,
Sertad1, Uso1, Pcdhb21, Nup133, Htra2, Dgkz, Uhmk1, Desi1, Rb1, Olfm2, Srp72, Dapk1, Lmf1, Arhgdia, B3gnt3, Elavl1, Med22, Scaf11, Ncoa1, Bbip1, Arl10, Arhgef18, Nme3, Pip5k1c, Lif,
Nrxn2, Zbtb39, 4931414P19Rik, Mnt, Ap5s1, Pcdhb16, Simc1, Rps2, Drc2, Dmtf1, Polr1a, Ppfia4, Tsga10, Mbd1, Chit1, Gpbp1l1, Trappc3l, Lactb, Kat2a, Med19, Fh1, Inip, Klhl15, Pcdha6, Snhg15,
Cpeb3, Gm11517, Mapk1ip1, Fem1b, Snord83b, 9530082P21Rik, Nit2, Ring1, Ptcd1, D330050G23Rik, Pdrg1, Usp24, Rcbtb1, Rps6kb1, Map3k12, Pnp, 1500015A07Rik, Slc26a6, Hmg20b, Ythdf2, Saal1, Wipf2, Tbc1d22b, Mcu, Pcdha4b,
Zng1, Galp, Gnb3, Nupr2, Zfp983, Mir2137, Rbm46, Ror1, H2-T23, Med14, B3GNT1, Paip1, Rimbp2, Bcl7a, 2900060B14Rik, Pcdhb18, Ctbs, Mlycd, Wfdc11, Snord110, Med11, Tmem270, Ephb3, Faim2, Map1lc3b,
Herc4, Tchp, Pdhb, Chadl, Ctsa, Trpv2, Tgfa, C2cd4b, Aip, Hps5, Alas1, Ppp3cb, Tstd3, Ppef2, Eif5a2, Bivm, Spata2l, Ybey, Rgs12, Cpsf7, BC020402, Plpp5, Ywhah, Mrps16, Tlcd5,
Tagln, Whamm, Slc25a1, Scaper, Gimap3, Bhlhe40, Slc52a2, Rft1, Prcp, Tfap4, Echdc1, Sms, Yars2, Cbx2, B230219D22Rik, Rpl36, E130018N17Rik, Ppm1a, Cd2bp2, Mea1, Adprm, Ube3d, Ro60, Snx9, 1110032F04Rik, Fmod,
Zfr2, Vcf1, Cmtm5, Slc1a4, Rfc1, Slc19a1, Gda, Med18, Abcb7, Myo1a, Lysmd1, Ccdc117, Ferry3, Zfp526, CML3, Il6ra, Eif1, Slc9a4, Icmt, Gm3086, Supt16, Extl3, Klc1, Calm3, Pcdhb9, Zfp882,
Lrp11, Emilin2, 1700018F24Rik, Pitpnc1, Irak4, H2az1, Nfix, Trmo, Ccnb2, C87436, Eif2b3, Mettl8, Ythdc2, Aloxe3, Irak3, Sco1, Lmtk2, Syde2, Nfs1, Kyat3, Ect2l, Ripor3, Tbc1d1, Zfp788, Psmd11,
Gmppb, Washc1, Fhod3, Lins1, Ptp4a2, Ddx24, H2ac21, Prpf19, Kifc5b, Pld4, Adam17, Uvrag, Dnase1l3, Hnrnpab, Sar1b, B230217O12Rik, Mpp2, Spg11, Coq2, Slc25a23, Tmem33, Fgf15, Alpk1, Flot1, Map4k5,
Rictor, Wdr43, Esr1, Suds3, Adcy9, Men1, Mrps23, Nek5, Mfsd6, Prkcd, Sppl2b, Rpl37, Csnk2a2, Actr3, Relt, Pink1, Tpr, Ldha, Irgc, 2610318N02Rik, Mttp, Adh1, Phf19, Tnfaip8l2, Fancc,
6430548M08Rik, Dcaf12l1, Zfp868, Rnf183, Arpc1b, Mob4, Cdc25b, Mpnd, AA987161, Mthfd1l, Fam133b, Dgkq, 1700109G15Rik, C1s2, Son, Grcc10, Lnpep, Got1l1, Sdf2l1, C1galt1, Uckl1, Idh1, Serpinb6a, Rps4l, Prr13,
Sae1, Cfl2, Abhd18, Cbl, Wac, Celf5, Ogfr, Nkiras2, AU023762, Il17d, Asap1, Mesp1, Zfp420, Bola3, Exoc4, Trim25, Etv5, Wbp2, Cr1l, Cxcl3, Gm3336, Sqor, Ppme1, Wdr76, Gm11541,
Def8, Slfn3, Glrx3, Snapc1, Insyn2b, Bcl7c, Mdm2, Kansl1, Dapk2, Fbxo47, Rc3h2, Mical3, Lrrc49, Fam43a, Zfp456, Pagr1a, Emg1, Fbl, Ezh2, Pak4, Scap, Pnpla2, Galnt2, Tlr6, Snhg8,
Map7, Oxsr1, Unc13d, Ltap1, Hddc3, Rmnd1, Park7, Plcl2, Ciao1, Rpl11, Gon4l, Gdi1, Pth2r, M1ap, Wrap53, Hcn3, Polr3gl, Cnp, Sstr2, Snhg3, Zfp276, Rrm2, Spr, Cib2, Cldn1,
Bbs12, Ptp4a1, Prmt3, Acin1, Parp1, Rbm17, Tuba1a, Pknox1, Txndc15, Mir3085, Snrpg, Syt8, Arhgap9, Rsad1, Ap3b1, Socs6, Fbxo21, Galk1, Tnr, Fam167b, Clcn3, Gtpbp4, Cgnl1, Isg20l2, Brca2,
Plxna1, Pogk, Slc35e4, Ttc33, Actn4, Zfp407, 1700016L04Rik, 1810021B22Rik, Ermard, Setmar, Akap10, Ccdc42, Fam78a, Abhd17b, Zfp189, Slc37a2, Ncstn, Crtap, Ankle1, Mapk3, Pcdhb11, Abcb8, Got2, Necap2, Tmem92,
Paxbp1, Zcwpw1, Scaf8, Cd55, Pus1, Cdk9, Fam3b, 5730416F02Rik, Aifm3, Hspg2, Spred2, Zfp639, Cpt2, P3h3, Cercam, Asb16, Mbnl3, Gm5544, Adap1, Gata3un, Gatad1, Inava, Foxd2os, Mrm1, Cby1,
Trappc2l, Senp3, Il17ra, Cenpe, Ccndbp1, 9330182O14Rik, Brd7, Snord34, H2-Oa, Capn8, Ovca2, Pdcd5, Nle1, Mettl17, Rimbp3, Ramac, Gm16702, Sgpp1, Fzd7, Mfap1a, Brip1, Tbc1d13, Pou2f2, Trim80, Hoga1,
Nmur1, St6galnac3, Fbxo11, H2ac25, Gask1b, Cep164, Srek1ip1, Thnsl1, Sap18, Cpne2, Nol12, Ddo, Nenf, Syt14, Cep104, Cdk3, Smpd4, Nfkb1, Smtn, Mettl27, Lin54, Gm13276, Asic5, Ctdspl2, Mapt,
Agpat1, Mterf1a, Sacm1l, Mrps33, Pcbd2, Hnrnpa0, Chd8, Aamdc, Tcea2, Prmt1, Oscp1, Nipbl, Wdr91, Mfsd8, Ccdc59, Mfap1b, Cops7b, Slc2a5, Capn1, Mc1r, 5730455P16Rik, Asap3, Ppcs, Tmem50a, Ano6,
Psmc4, Prss50, Zbtb41, Amigo3, Slc7a6os, Vsir, Tmem41b, Map3k6, Dhx34, Stom, Btnl10, Zfp251, Casp9, Senp6, Mybl1, Aatf, Acsf3, Tex10, Gm6525, Cers1, Chkb, Limk1, Vps37d, Cideb, Grn,
Pik3ip1, Fhod1, Dimt1, Ndufa6, Morn3, Snord93, Twf1, Csnk1g1, Ccdc179, Usp3, 2210016L21Rik, Dand5, Trappc2, Cul4a, Pmaip1, Snord1c, Foxred1, Dap3, Mrpl38, Dnaaf9, Sack1d, Pigs, Dusp10, Gars1, Sbf1,
Slc25a37, Rnf113a2, Tysnd1, Dnaja2, Zfp729a, Ccdc71l, Wdr48, 1700110K17Rik, Marveld3, Cep70, Phospho2, Cnbd2, Clpp, Nek1, Pcdhga10, Gpatch2l, Mcam, Slc38a12, Hdac10, 2900005J15Rik, Prdm2, Pofut2, Prkrip1, Ube2e3, Zswim7,
Mir1956, Lrrc4c, Nup54, Zfp677, Fzd4, Vegfb, Cabyr, Dcaf13, Catsper2, 5031439G07Rik, Intu, Calhm5, Tyw3, Gpx8, Nhsl3, Zfp36l2, 4933417D19Rik, Ndufab1, Birc3, Mogs, Tsc22d3, Zfp61, Rraga, Gdpd2, D030056L22Rik,
Lias, Srsf5, Lrrc45, Map2k7, Yae1d1, Mrpl33, Hif1an, Cdc42ep2, Ndfip2, Pcid2, 2210409E12Rik, P4ha1, Wipi1, Defb23, Sdhaf2, Mir136, Pigyl, Cux1, Sos1, Snora17, Sema3g, 4930432J09Rik, Clcc1, Mrpl42, Ctnnbl1,
Bcl6b, Cmtm8, Bid, Fhip2b, Anapc2, Mars1, Osbpl11, Chtf8, Cutc, Plekhj1, Pdgfrl, Sap18b, Trmu, Pcgf2, Dhrs1, Taf10, Bcl2l2, Prdm1, Utp4, Rassf3, AA388235, Efr3b, Plaat3, Trappc3, Nherf2,
Prss48, Ppp2cb, Aldh7a1, Usp32, Otud3, Cpne3, Ppp2r5c, Pals1, Fdxacb1, Foxo1, Lmtk3, Pim1, Elovl1, Polq, Slc9a9, Ctxnd2, Sirt4, Rsph6a, Cuedc2, Tmem134, Ngdn, Smg7, Erfe, A330048O09Rik, Dnajc25,
Vps11, Nnt, Sik1, 1600029I14Rik, Zc3h15, Naip5, Zscan29, Ptpru, Cdc25a, Cct7, 2610306M01Rik, Ddx42, Klhl20, Zfp647, Morc1, Tmem67, Castor1, Taf5, Nup107, Tbc1d9b, Neurog2, Wdfy3, Tmem101, Tmem220, Cdc73,
Fermt3, Minpp1, Traf5, Larp1b, Zfp663, Acadvl, Ubr3, Fahd1, Dbf4, Sar1a, Styx, Trib3, Ubl3, Rhbdd3, Zfp451, N4bp2l2, Phtf1os, Agl, Zfp507, Myd88, Nipal1, Rhobtb1, Cog2, Gabpb2, Pcdha3,
Srcin1, Mapkapk5, Flrt3, Rev1, Sec11a, Pip4k2b, Hipk3, H2bc13, Mrps21, Zfp949, Zfand5, Ippk, 1700008J07Rik, M6pr, Chd9, Mir294, Ccdc127, Dll4, Axin1, Chd1l, Fzd5, G630025P09Rik, Lrrcc1, Slc43a3, Vps18,
Ppp3cc, Arf5, 4632427E13Rik, 1600014C10Rik, Mbd4, Tln1, Msh4, Muc1, H13, Pex26, Kcnq1, Pcdhgb7, Hps1, Tor1aip1, Bicdl1, Myb, Polr3a, Plcg1, Zfp24, Cyld, Gm12359, Wif1, Kctd5, Eif3e, Stt3b,
Gm13287, Snord42b, Spice1, Ppard, Ecd, Psmb5, Lmnb1, Krtap10-20, Gle1, Cln6, Tlr1, Fam131b, Tubgcp4, Upk1a, Eipr1, Tpgs2, Kif23, Pcdhb20, Arl3, Abraxas1, Thap11, Rhebl1, Epn2, Ccr10, Ttyh1,
Mettl25, Ppp1r12b, Pdcd6ip, Nectin2, Golga7, Grk4, Metrn, 4930426L09Rik, Camta2, Ppp1ca, Nsmce3, Zzz3, Cacna1s, Ftx, Lamc1, Pimreg, Slc22a23, Eif3i, Npl, Far1, Gng2, Tmem221, Plekhg5, Eme2, Hic1,
Slfnlnc, Gm14379, Abhd17a, Zfp518a, Gucy1b2, Etv3, Pdss2, Rhot1, 5830454E08Rik, Brd8dc, Abcg1, Nphp1, B3galt6, Srebf2, Pcdhga4, Ipmk, H4c6, Efna2, Neu1, Gm11747, Lypd8l, Gosr1, Scamp2, Dusp14, Vamp5,
Foxj1, Klc3, Psma1, Myo7a, Adrb2, Aldh5a1, Snn, Vkorc1, Sh3bp1, Prr14, Ap1s2, Tsen2, Polr1b, Ms4a19, Smap2, Api5, Vcf2, Pcdhb7, Avil, Mmgt2, Mrpl2, Apol7a, Hbs1l, Rab35, Srrm1,
Zfp9, Plaa, Epb41l4aos, Nags, Nsun5, Slc35d2, Ly6g5b, Pals2, Epn1, Bcl2l1, Gtsf1l, Tmx2, Akt2, Cherp, Kctd10, Ankrd46, Tlr3, Phyh, Rfx1, Glipr2, Ptms, Ddx51, Pcdhgb2, Fubp1, Asb4,
Pcdhgb8, Ptpa, Npm3-ps1, Chchd1, Rnf214, Gpr157, Eif3g, Prss57, Insig1, Zdhhc1, 2310015A10Rik, Allc, 1700028K03Rik, Napg, Mir295, Rubcnl, E230025N22Rik, Hs1bp3, Plpp6, Sirt6, Haus4, H2-D1, Slc25a30, Rrp9, Zfpm1,
Inhca, Fosb, Abca2, Il11ra1, 6030458C11Rik, Xrn1, Serinc3, Spag1, Smdt1, Fads6, Ppp1r13l, Rab37, N4bp2, Slc36a1, Slc9a1, Abhd14b, Gm21057, Synrg, Nt5c, Apaf1, Gstp2, Fam228b, Serhl, C1qa, Rpusd2,
Pxylp1, Nfx1, Sh3bgrl3, Rab3ip, Pcif1, Cped1, Stim1, Aagab, Naa10, Ube2q1, Kptn, Zfp398, Ier3ip1, Ndufb2, Ache, Tigd2, Sptlc2, Kcne3, Ganab, Abtb1, Treml2, Hlcs, Chpf, 2310033P09Rik, S100a1,
Baz2a, Yipf6, Mfsd1, Nell2, Nuf2, Tmem222, Pcdhb17, G530011O06Rik, Nop14, Odf2, Alpl, Tlcd2, Foxk1, Zfx, Fam151b, Tagln2, 8430429K09Rik, Atxn7l2, DUSP13, Sh3bp2, E330013P04Rik, Tmem62, Dcxr, Dclre1a, Ttc4,
Pheta2, Herpud1, Hbegf, Rpl27, Glod4, Sft2d2, Dnmt3a, Rpl34-ps1, Tulp3, Aqr, Icam4, Tonsl, Foxs1, Rcc2, Cnot2, Tinf2, Kifc1, Imp4, Kdm1a, Rit1, Dnai1, Coxfa4l3, Ggcx, Tfr2, Cacng7,
Them6, Tmppe, Crbn, Accs, Tom1, Klhdc3, Mat2a, Gata3, Fkbp2, Mtr, Ercc8, Vps8, Fam199x, Arl8a, 1700125G22Rik, Cdc42se1, Ramp1, Arhgef39, Tshr, Eogt, Rpgrip1l, Zpr1, Rpl23a, Smim8, Dbnl,
Snord104, Sh3gl1, Ndufs7, Zeb2, Cep135, Mmadhc, Cdh10, Snord49a, Rabep1, Impdh1, Lmbrd1, Fkbp7, Rnft2, Cenpn, Errfi1, Mir5122, Lyset, Tamalin, Rpl5, Ciart, Pik3c2a, Eppin, Rbm48, Serf2, Prkcg,
Fxr2, Mospd1, Elp2, Yif1a, Grifin, Trim23, Spns2, Atp5mg, Nop2, Glod5, Pcnx2, Elob, Dusp1, Lrrc3, Tomm40l, Zfp954, Nutf2-ps1, Casp7, Nrbf2, Tnfaip8, Itpkb, Mpg, Pcdhga2, Rnf181, Stxbp1,
Abcc1, Mrgbp, Sirt7, Snapin, Ehd1, Gorasp2, Rnf24, Fbxl6, Stpg1, Elovl6, Tram1, Atf7ip, Adck2, 1700088E04Rik, Lgi4, Sidt2, Mir130a, Megf10, Sat1, Plxdc1, Mbd6, Sdc1, Slamf1, Bptf, Cep170b,
1700010I14Rik, Inf2, Zfp560, C330022C24Rik, R74862, Ddx39b, Xk, Rfc5, 4933412E12Rik, Trip4, Nek3, Ago4, Polr2c, Lsm4, Lrfn4, Copg1, Asf1a, Ralgapa1, Gng12, D630045J12Rik, Isoc2b, Aif1l, Dhfr, Actl6a, Sumo3,
Pla2g1b, Utp6, Nmi, Nlrc4, Ccdc9b, Tollip, B3gnt2, Ppp1r15a, Pou5f2, Rapgefl1, Cdh23, Catip, Sec14l5, Zfp563, Mettl1, Pou4f1, Trib2, Acot2, Slc44a4, Eef2k, Mical2, Zc3h4, Rnf216, Pcdha2, Mir203,
Atg2b, Cgrrf1, Ehd2, Septin6, 2310005A03Rik, Pex5, Ppil4, Mtus2, Hes1, Ssna1, Sap30l, Scarna2, Or2ad1, Llgl1, Oat, Smpdl3b, Ctxn1, B9d1, Elk3, Wdr5, Tbx3os2, Brpf3, Zdhhc12, Pald1, Psme1,
Hoxc10, Rpusd4, Stag1, Tmem106c, Oaz1-ps, 1700069L16Rik, Rbm19, Hmgn5, Tmem115, Fam162a, Polm, Gatd1, Grhpr, Tnk2, Mterf4, Tspan10, Usp38, Hltf, Tnfrsf18, Pomt1, Ddx20, Noxo1, Islr2, Mlh3, Man1c1,
Ddx55, Fam107b, Kctd7, Etnk1, Hapln2, Aak1, Arid4b, Bdkrb1, Nfic, Memo1, Lrmda, Pdha1, Acyp2, Get1, C2cd3, Foxa3, Rnft1, Ptges2, Atp5me, Gadd45b, Upk2, Dtl, Zfp595, Plekho2, Gstm7,
Ddx19a, Rpl28, Slco2b1, Dnttip1, Abr, 2310001K24Rik, Smc4, Mrpl49, Mtag2, Mir466i, Sirt1, Gan, Plekha8, Cep85, Cnst, Sh3kbp1, Sik2, Pprc1, 2310057M21Rik, Pik3r1, Vaultrc5, Cpt1a, D930020B18Rik, Snx21, Smyd2,
Mterf2, Atxn2l, Bcas1os2, Ctnnbip1, Cops5, Ndufaf3, Sh3pxd2b, Sp4, Pcdha5, Spsb2, Oxnad1, Akip1, Tcp1, Mir17, Anln, Alg10, Plek2, Zfp341, Pgap6, Cmtm6, Ttll13, Pitpna, Phf12, Ddx59, Ubr2,
Urad, Pcdha8, Zfp783, Fam241b, Ints15, Zcchc9, Gltp, Emc7, 4930503O07Rik, Tmem169, Tsfm, Zfp593, Corin, Cd2ap, Ogfod2, Mtmr1, Cdk5rap3, Wdr86, H4c4, Crip1, Dennd6b, Usp20, Thap2, Ythdf3, Rpp30,
Abl1, Ccdc126, Ptpn7, Wdr41, Purb, Rpl10a, H2bc11, Gm7457, Fhip2a, Emc9, Primpol, Zfp953, Miga2, Zfp777, 4930513O06Rik, Kcnh1, Chmp1b, Mrps18a, Spryd4, Donson, Rfc2, Cfap184, Pex7, Erich6b, Slc43a2,
Ube4a, Plekhg4, E2f6, Nes, Arl6ip4, Luzp1, Tex19.1, Nol4l, Ino80d, Vps13a, Peli1, Dlec1, Mark3, Guf1, Cand2, Or2f1b, Gm10584, Timm8a1, Trim21, Gnl3l, 4930524O08Rik, U2af2, Acot11, Pim2, Dnajc1,
Kxd1, Scai, Scrn2, Tmem147, Tbc1d2b, Dtnb, Rusc2, Dna2, Kctd16, Ttll1, Rbbp6, Fbxo42, Jpt2, Dop1a, Wrnip1, Arhgef25, Hmces, Narf, Phc1, Smim5, C1ql4, Rmnd5b, Kmt5a, Ykt6, Zc3h3,
Ifrd1, 4933427E11Rik, G3bp1, Zfp638, Zfp52, Kdm5b, Cd276, Prdx1, Heg1, Pxn, Oaz2, Nfkbib, Sct, Acer3, Tsen15, Appl1, Rab43, Cenpp, Capn2, Dcbld1, Unk, Pcdhb8, Abhd5, Capn5, Mynn,
Ppt2, Psmd3, Hars1, Setdb1, Cimap1a, Snhg12, Aox1, Oxld1, Gins4, B4galt7, Man2a2, Rasgrp2, Oscar, Scara5, Gm13031, Gm13807, Pcdha1, Ndufb7, Pkig, Pmpcb, Synm, Snhg16, Igsf8, Kbtbd13, Grik4,
Clic5, Arl15, Snhg7, Dph1, Rcor2, Stmp1, Snx2, Dffb, Mrps25, Traf7, Adar, Vmn1r27, Smarcd3, Ube2t, BC005624, Spry4, Gcc1, Fam32a, Hyou1, Tas1r1, Gm13275, 1700045H11Rik, Bambi-ps1, Coprs, Cblc,
Pofut1, Zbtb26, Trrap, Ankrd52, Apex2, Arl4d, Cog3, Gna14, Pip4k2a, Gm2011, Gm13278, Mir762, Dus3l, Cep120, Rc3h1, Prpf40b, Eif2s1, Gmfg, Pgm3, Npepl1, Marchf5, 4933405D12Rik, Arhgap11a, Setd2, Rbm46os,
Timm10b, Rab13, Rnf215, Spata33, F11r, Kdelr1, Vps13b, Phkg1, H1f4, Lyzl6, 4930579G18Rik, Ttpal, P2ry1, Jup, Dbt, Txndc11, Rex1bd, Fam178b, Mir449c, Nup85, Gm2109, Map3k20, Col6a2, Endod1, Rexo1,
Mettl2, Ammecr1, Cfap210, Atg16l2, Pstk, Mrpl30, Nsmce4a, Cds2, Nudt8, Ubr7, Ddb1, Pcp4, Qtrt2, Psmc5, Sepsecs, Cemip2, Kif1b, Osbpl7, Acvr2b, Eef1e1, Trp53i11, 4930520O04Rik, Ocstamp, Pik3ap1, 1700113H08Rik,
Aldh16a1, Vwa8, Tmpo, B4galt2, Mrps14, Sod1, Anxa5, Def6, Dek, Nob1, Dnajb14, Pou2f1, Wwp2, AA387883, Malt1, 9530052E02Rik, Elovl4, Iscu, Smim14, Aldh1l2, Med23, Col1a1, Angptl4, Rasl11b, Psmd6,
Pml, Ptpn9, Gm4598, Pds5b, Gnpda1, Slc48a1, Fads1, Crebbp, Alox12e, Cdk8, Mir449b, Bach1, Tob1, Pbx2, Gm13286, Trabd2b, Cstf2, Depdc1b, Rtn4r, Mtnr1a, Cyren, Nod1, Tab1, Nek8, Rapgef1,
Sypl1, Rab5c, Moap1, Mtf2, Peg13, Kat5, Sgms1os1, Mmp17, Gpr107, Col13a1, Ppp1r36, Zbtb14, Trim31, Kcnj11, Dnah1, Gm13283, Mindy3, Ssrp1, Shc4, Nr6a1, Fimp1, Gh, Slc39a9, Stk26, Gm14634,
Irf1, Fcsk, Acaa1b, Nhej1, Art4, Rtn4rl1, Nup205, Shroom1, Hexb, Mrgpre, Slc29a3, Lrp4, Wasl, Rasl10a, Fam149b, 4732491K20Rik, Mir688, Tango6, Msrb2, Matr3, Erh, Myl4, Ddias, Zfp174, Slc47a2,
Gm5069, Rgcc, Tmem9b, Slc35a4, Crisp2, Hspd1, Snhg11, Eri1, Eml4, Ano10, Klc2, Nop9, Pwwp3a, St3gal1, Peak1, Tmem44, Myog, Ncapg2, Gprasp2, Mtmr6, Tmem63c, MIR3096B, Lrrc41, Rras, Ppat,
Asgr1, Rab32, Bspry, Ggnbp2, Rbm4b, Rcor3, Shcbp1, Fuca1, Grhl1, Sgce, Igsf9, Jak1, Nemp2, A630001G21Rik, Mir718, Mrfap1, Iba57, Srp9, Dcaf11, Pcdhga12, Pex3, Helq, Ciroz, Vps16, Dmxl2,
Mettl21a, Cystm1, Bud13, Stum, Ppp1r1b, G6pc3, C1qbp, Nrtn, Zbp1, Ndrg3, Adsl, Daglb, Adra2b, Mrpl10, Fbxo3, Kctd6, Nudt17, Top3b, Per2, Aire, Zmym2, Iqcb1, Dnajc2, Gskip, Pabir2,
Slc25a35, Fuz, Suclg1, Gm9054, Cnot11, Pcdhga8, Mir432, Nrn1l, 1700034H15Rik, 1700056E22Rik, Atp6v0d1, Ermardl1, Rhob, Pear1, Ints11, Pacs1, Ccdc124, Ddx46, Rnf8, Bltp2, Efna1, Gm15663, Caskin2, Btbd18, Vash2,
Glyctk, Gch1, Dmxl1, Cdc27, Lrrc8d, Gng8, Exd1, Lix1, Itln1, Myo1d, Ndufb10, Efcab14, Atp5po, Ankrd44, Slc35a5, Rasgef1c, Mri1, Trmt61a, 1700030J22Rik, Gadd45gip1, Pak1ip1, Shb, Cdkl5, Atp5pb, Slc30a5,
Dynlt5, Ppif, Thap6, Cnnm4, Pus7, T2, Faf2, Vta1, Ric8a, Arhgap17, Slc11a2, Snord49b, Parn, Tpt1, Acyp1, Ndufv1, Coasy, Dnm1, Mrpl32, Cwh43, Man2b2, Thap1, Gnmt, Zfp182, Lrrc20,
Gin1, Gtf2h2, Slco3a1, Fgf7, 4930413G21Rik, B2m, Entpd6, Gdpd1, Cebpb, Nmnat1, Tspyl1, H4c14, Aadat, Ints10, Otud7b, Bag5, Usp42, 1110038B12Rik, Zfp395, Ddt, Adrm1, Gas1, Pnisr, Prss32, Gatc,
Rps6ka1, Atp6v1b2, Dtx4, Gm20753, Mrpl50, Lgr6, Mettl5, Pdpk1, Als2, Pts, Tbk1, F8a, Gm15910, Gmfb, Znrf2, Ppp6r2, Cacna1g, Usp4, Npff, Rela, Tnfaip3, Xpo4, Atl1, Tal2, Ero1a,
Dgka, Sntb2, Bmpr2, Tcaf2, Mir1983, Snora47, Azi2, Wdr81, Rps6ka5, Mapk14, Xrcc5, Adamtsl4, Fmc1, Taf9, Slc39a13, Mir759, Wdtc1, Gm13363, Fbxo6, Pidd1, Itgav, Polr2h, Triap1, Plxna2, Vps36,
Retreg2, Sart3, Mylip, Micos13, Crb2, Gfer, Prmt6, Pum1, Mif4gd, Mien1, Katnbl1, Dhx9, Oxt, Atg9b, Rngtt, Setd7, Thoc2, Prkaa1, Rpl7l1, Snx19, Atxn1l, Uck1, Esyt1, Cebpd, Ankrd33
